microRNA set: GDI2
Species: Homo sapiens
Database: miEAA, NPInter precursor

microRNAs (2):
- hsa-mir-222
- hsa-mir-30c-1
